microRNA set: GO0004497 monooxygenase activity
Species: Rattus norvegicus
Database: miEAA, miRWalk GO mature

microRNAs (3):
rno-miR-126a-3p rno-miR-126a-5p rno-let-7d-5p
